granulocyte migration (GO:0097530)
Mus musculus, miEAA, GO Annotations indirect mature

microRNAs (5):
mmu-miR-139-5p, mmu-miR-181a-5p, mmu-miR-1912-3p, mmu-miR-1934-5p, mmu-miR-5135
